Organism: Drosophila melanogaster
Source: Gene Ontology annotations
Aspect: biological process
Evidence codes: IMP mutant phenotype

Genes annotated directly (1):
- Mmp2 (Matrix metalloproteinase 2): involved in, IMP PMID:28192468

Further genes annotated to more specific terms (3):
mys, PDZ-GEF, Rap1

GO term: substrate-dependent cell migration
The orderly movement of a cell from one site to another along a substrate such as the extracellular matrix; the migrating cell forms a protrusion that attaches to the substrate.
Identifier: GO:0006929
Synonyms: substrate-bound cell migration
Parent terms: is a cell migration
Child terms with annotated genes: substrate-dependent cell migration, cell extension (3)
